Human Exc L6 FEZF2 POGK
Homo sapiens, Enrichr library Allen Brain Atlas 10x scRNA 2021

Set type: marker genes of a cell type
Resource: https://portal.brain-map.org/

Up-regulated or higher (264):
DLEU1, ZNF567, ZNRF1, ARF3, MT-ND2, CAMSAP1, HINFP, CDC23, LOC643962, METTL26, FAM66D, UBE2Q2P1, ARHGAP35, TMEM184B, NSUN6, CRMP1, ZNF736, CTDSPL2, ANP32A, GARS1, TENT4B, CGGBP1, GLIS1, GPD2, TSLIG3B,
PLK2, COPB1, PARGP1, RPL23AP53, PACRGL, KLF6, VWA5B2, ZBTB7C, STAG2, SET, ANKRD19P, ZMAT1, G2E3, RNF170, CAMKV, TENT4A, GOPC, GEMIN8, TOPORS, GNAI3, RNF10, OFD1, SCG3, CCDC112, KRCC1,
SMURF2, LOC105376710, SLF2, CCDST, FASTKD2, SSBP4, LINC01572, PARP6, WDR47, UBE2QL1, MEF2D, IKZF5, STX17, PPP5C, EIF1AX, HMGN1, CTCF, ZCCHC14, LOC101928095, CCND3, DDX21, CC2D1A, ZNF506, GMFB, FLOT1,
COL10A1, XRN2, GSE1, C12orf76, LOC100128045, ASPHD2, FAM149B1, TPPP, TBC1D9B, SYNM, PANX2, TYW5, LOC101927636, LOC101928462, SDC3, TRIM13, SLK, SPCS3, CDK5R2, ADIPOR1, DGKH, ELFN2, RAP1B, ARK2C, UPP2,
AP4S1, CD276, ZNRF2, RO60, TRRAP, FAM120A2P, TMED8, TMEM150C, SPEG, LOC100288430, LOC105369438, ADD3-AS1, MZT1, CNN3, RAB8B, SRD5A3, SLC35E1, SENP2, TSHZ1, CES4A, MTA1, GINM1, SSR1, GPCPD1, TMEM167B,
LOC105373714, DPH6-DT, NDUFAF8, SLC35A3, TBPL1, SDCBP2-AS1, EGLN1, DEGS1, ERICH3, COMT, MARK2, NDC1, DNAI4, C1orf159, CENPV, MRAP2, RAD21, AMZ2P1, SLITRK5, SRSF3, KLF7, MTM1, NRXN2, CYP46A1, PHAX,
CDK10, LRP11, NT5DC3, WASHC3, RASGEF1A, CDK9, ARF5, AGK, LOC105375694, LOC101927947, SYCE1, LOC105377294, SMC1A, IKZF2, SOCS5, ABHD8, GNB4, NOVA2, BCLAF3, JUND, ZFAND5, WBP4, IPO5P1, HIF1A, HAGH,
AMOTL1, DVL3, BIN1, MT-ND5, AGBL3, CNIH4, CCDC148, THUMPD2, ZSCAN31, C2orf80, CNRIP1, APC2, BCL7A, PTK7, PNPLA7, VWA5A, LOC100996732, NPY1R, CNTRL, HNRNPK, NUS1, LOC645544, CBFB, NUDT4, EXTL3,
LOC101928217, SNX32, SMIM29, LOC646241, MGST1, USP10, ELAPOR1, FAM120AOS, RTF1, XPNPEP1, FBXO28, ZNF876P, DCK, HPCAL4, CDK5R1, XIST, PURA, THOP1, FARP2, LOC101927668, TCTN3, GK5, SLC8A2, ATN1, SMS,
LOC100996251, GABPB1-AS1, LOC105375383, NT5C3A, NNAT, SMARCB1, ZNF354C, MBD2, GOLGA7B, PPFIA3, CHRNB3, C2orf69, FAM153A, POLE, LPCAT3, CEP128, LOC101927285, CHD3, FBXL4, PDE1B, ZDHHC11B, ANKRD24, LOC105376957, CCNYL1, LOC102723390,
ZBTB44, ABHD16A, TMEM91, LOC100130459, FANCL, OGFRL1, NSUN2, DENND11, RAC1, ATP2B1-AS1, HYDIN, DPYSL5, ALDH7A1, ADCY5

Down-regulated or lower (16):
ADGRL2, ANO5, CADM1, CNTN5, FRMD5, HS6ST3, KLHL32, LOC105377567, MYO5C, NCAM2, PDE8B, PDZRN3, QKI, SCN1A, SPOCK1, TCF4
